# Coffin-Siris syndrome 2

Organism: Mus musculus
Source: Alliance of Genome Resources disease annotations
Evidence codes: IEA electronic annotation

A Coffin-Siris syndrome that has material basis in an autosomal dominant mutation of the ARID1A gene on chromosome 1p36.11.

Associated genes (2):
- Arid1a (AT-rich interaction domain 1A): implicated via orthology, IEA based on ARID1A (Hsa), osa (Dme)
- Arid1b (AT-rich interaction domain 1B): implicated via orthology, IEA based on osa (Dme)

Identifier: DOID:0070044
Synonyms: ARID1A-RELATED BAFOPATHY; ARID1A-RELATED CONDITION; autosomal dominant mental retardation 14; CSS2; INTELLECTUAL DISABILITY, AUTOSOMAL DOMINANT 14; MRD14
Parent terms: is a Coffin-Siris syndrome
